Organism: Homo sapiens
Source: Harmonizome dataset COMPARTMENTS Text-mining Protein Localization Evidence Scores
Set type: cellular component
Association: protein-cellular component associations from automated text-mining of biomedical literature
Measurement: association by text-mining

Genes (50):
TRAPPC9, TRAPPC10, TRAPPC2, RAB1A, TRAPPC8, TRAPPC6B, TRAPPC6A, TRAPPC11, TRAPPC2L, TRAPPC4, TRAPPC12, TRAPPC3L, TRAPPC3, SPATA4, COPG1, HYDIN, MIA3, EML4, RPS25, LGALS4, VPS8, MAL2, GDI1, RABAC1, BET1,
ULK1, RAB35, USO1, RAB8A, PITX1, ASPM, RAP2B, SEC24B, SAR1A, ARF3, RAB1B, STX5, YKT6, FAM20C, EFNA5, AMFR, NAPA, ENO1, NR5A1, TGM2, CDKN2A, IKBKB, CNTLN, CTSC, ALK

Gene list: trapp complex
A large complex that acts as a tethering factor involved in transporting vesicles from the ER through the Golgi to the plasma membrane. A TRAPP (transport protein particle) complex has a core set of proteins which are joined by specific subunits depending on the cellular component where a given TRAPP complex is active. (Gene Ontology, GO_0030008)
